# cilium assembly

Organism: Homo sapiens
Source: Harmonizome dataset GO Biological Process Annotations 2023
Set type: biological process
Association: gene-biological process associations from curated gene annotations
Measurement: association by literature curation

A process that is carried out at the cellular level and in which the structure of a cilium is organized. (Gene Ontology, GO_0060271)

Genes (244):
ABCC4, ABLIM1, ABLIM3, ACTR2, ACTR3, AHI1, ALPK1, ARF4, ARL13A, ARL13B, ARL3, ARL6, ARMC9, ASAP1, ATAT1, ATP6V0D1, ATP6V1D, AVIL, B9D1, B9D2, BBIP1, BBOF1, BBS1, BBS10, BBS2,
BBS4, BBS5, BBS7, BBS9, C2CD3, CC2D2A, CC2D2B, CCDC13, CCDC28B, CCDC39, CCDC40, CCDC57, CCDC66, CCNO, CDC14A, CDC14B, CDC14C, CEP126, CEP131, CEP162, CEP164, CEP19, CEP20, CEP250, CEP290,
CEP41, CEP83, CEP89, CFAP161, CFAP184, CFAP20, CFAP206, CFAP221, CFAP263, CFAP298, CFAP43, CFAP46, CFAP47, CFAP54, CFAP58, CFAP70, CFAP74, CIBAR1, CIBAR2, CILK1, CPAP, CPLANE1, CPLANE2, CSNK1D, DCDC2,
DCTN1, DISC1, DNAAF1, DNAAF11, DNAAF3, DNAH5, DNAI2, DNMBP, DRC2, DRC4, DUSP23, DYNC2H1, DYNC2I1, DYNC2I2, DYNC2LI1, DYNLL1, DYNLT2B, DZIP1, DZIP1L, E2F4, EHD1, EHD2, EHD3, EHD4, ENKD1,
FAM149B1, FAM161A, FBF1, FBXW8, FHDC1, FLNA, FNBP1L, FOXJ1, FUZ, GALNT11, GBF1, GORAB, GSN, HDAC6, HOATZ, HYLS1, IFT122, IFT140, IFT172, IFT20, IFT22, IFT25, IFT27, IFT38, IFT43,
IFT46, IFT52, IFT54, IFT56, IFT57, IFT70A, IFT74, IFT80, IFT81, IFT88, INTU, IQCB1, IQUB, JHY, KIAA0586, KIAA0753, KIF24, KIF27, KIF3A, KIF3B, LRGUK, LRRC43, MACIR, MAK, MBD1,
MCIDAS, MKKS, MKS1, NEK1, NME8, NOTCH1, NPHP3, NUDCD3, OCRL, OFD1, PARVA, PCNT, PHIP, PIBF1, PIERCE1, PIERCE2, PLA2G3, PLK4, POC1A, POC1B, PTPDC1, PTPN23, RAB17, RAB1A, RAB23,
RAB3IP, RAB8A, RAB8B, RABL2B, RFX2, RFX3, RILP, RILPL1, RILPL2, RP1, RP1L1, RP2, RPGR, RPGRIP1, RPGRIP1L, RSPH1, RSPH4A, RSPH6A, RSPH9, SCLT1, SEPTIN2, SEPTIN6, SEPTIN7, SNAP29, SNX10,
SPACA9, SPAG16, SPAG17, SPATA6, SSX2IP, STK36, TBC1D31, TBC1D32, TCTN1, TCTN2, TCTN3, TEKT1, TEKT2, TEKT3, TEKT4, TEKT5, TMEM107, TMEM138, TMEM17, TMEM216, TMEM231, TMEM237, TMEM250, TMEM67, TMEM80,
TOGARAM1, TRAPPC14, TTBK2, TTC21B, TTC36, TTC39C, TTC8, TTLL3, TTLL8, TXNDC15, UBXN10, UNC119B, VANGL2, WDPCP, WDR19, WDR35, WDR54, WDR90, ZMYND10

Link: http://amigo.geneontology.org/amigo/term/GO_0060271
